Gene group: Spliceosomal Bact complex
Species: Homo sapiens
Database: HGNC gene groups
Description: Although all snRNPs are present in the B complex, it is still catalytically inactive and requires major conformational and compositional rearrangements (i.e., activation) in order to become competent to facilitate the first transesterification step of splicing. During spliceosome activation U1 and U4 are destabilized or released, giving rise to the activated spliceosome (i.e., the Bact complex). Subsequently, after a structural rearrangement is catalyzed by the DExH/D-box protein Prp2, the catalytically activated spliceosome (B* complex) is formed. The B* complex catalyses the first step of splicing, generating the cleaved 5' exon and intron-3' exon lariat intermediates, and at this stage the spliceosomal C complex is generated.    References: PMID:20980672.
Identifier: HGNC group 1508
Parent terms: subgroup of Major spliceosome
Child terms with annotated genes: NineTeen complex (6); U2 small nuclear ribonucleoprotein (21)

Members (29):
RNU5A-1 AQR SNRNP200 SNRNP40 CWC27 PPIL1 EIF4A3 GPATCH1 GPKOW RNF113A XAB2 PPIE ISY1 CWC25 PRPF8 ZNF830 PRCC SAP18 RBM22 SNW1 CCDC12 BUD31 CWC22 PPIL2 RNU6-1
EFTUD2 CDC40 CRNKL1 DHX16

Further genes annotated to more specific terms (27):
BCAS2 CDC5L CTNNBL1 CWC15 PHF5A PLRG1 PRPF19 RNU2-1 SF3A1 SF3A2 SF3A3 SF3B1 SF3B2 SF3B3 SF3B4 SF3B5 SF3B6 SNRPA1 SNRPB SNRPB2 SNRPD1 SNRPD2 SNRPD3 SNRPE SNRPF
SNRPG SNRPN
